# ROTENONE

Organism: Homo sapiens
Source: DGIdb

Targets (14):
- AR (androgen receptor): DTC
- CBX1 (chromobox 1): DTC
- CDK1 (cyclin dependent kinase 1): DTC
- CFL1 (cofilin 1): DTC
- CYP2C19 (cytochrome P450 family 2 subfamily C member 19): DTC
- CYP3A4 (cytochrome P450 family 3 subfamily A member 4): DTC
- GMNN (geminin DNA replication inhibitor): DTC
- JUN (Jun proto-oncogene, AP-1 transcription factor subunit): DTC
- MTOR (mechanistic target of rapamycin kinase): DTC
- NFE2L2 (NFE2 like bZIP transcription factor 2): DTC
- PPARD (peroxisome proliferator activated receptor delta): DTC
- PPARG (peroxisome proliferator activated receptor gamma): DTC
- RXRA (retinoid X receptor alpha): DTC
- TP53 (tumor protein p53): DTC
